Organism: Homo sapiens
Source: Rat Genome Database disease ontology annotations
Evidence codes: IAGP association of genotype and phenotype; ISS sequence or structural similarity

Genes annotated directly (8):
- CACNB2 (calcium voltage-gated channel auxiliary subunit beta 2): IAGP from ClinVar PMID:25741868
- KCNJ2 (potassium inwardly rectifying channel subfamily J member 2): IAGP from ClinVar PMID:25741868
- CACNA2D1 (calcium voltage-gated channel auxiliary subunit alpha2delta 1): IAGP from ClinVar PMID:25741868
- CACNA1C-AS1 (CACNA1C antisense RNA 1): IAGP from ClinVar PMID:20031608
- CACNA1C (calcium voltage-gated channel subunit alpha1 C): IAGP from ClinVar PMID:20031608
- VCL (vinculin): IAGP from ClinVar PMID:25741868
- TRPM4 (transient receptor potential cation channel subfamily M member 4): IAGP from ClinVar PMID:25741868
- KCNH2 (potassium voltage-gated channel subfamily H member 2): IAGP from ClinVar PMID:19413965; ISS from MouseDO

Further genes annotated to more specific terms (2):
- SLC4A3 (solute carrier family 4 member 3)
- KCNQ1 (potassium voltage-gated channel subfamily Q member 1)

Disease: short QT syndrome
A heart conduction disease that is characterized by heart arrhythmia defined as a short QT interval on an EKG (less than 300 ms) that does not significantly change with heart rate, tall and peaked T waves, and a structurally normal heart.
Identifier: DOID:0050793
Parent terms: is a heart conduction disease; is a syndrome; is a Cardiac Arrhythmias
Child terms with annotated genes: Short QT Syndrome 2 (1); Short QT Syndrome 3 (1); Short QT Syndrome 7 (1); Short QT Syndrome 1 (2)
